ADRM1
Homo sapiens, miEAA, NPInter mature

microRNAs (6):
- hsa-miR-93-3p
- hsa-miR-769-3p
- hsa-miR-125b-5p
- hsa-miR-30b-3p
- hsa-miR-194-3p
- hsa-miR-744-3p
